Gene list: VPC cell division variant WBPhenotype:0000345
Species: Caenorhabditis elegans
Database: WormEnrichr library Phenotypes WormBase 2018
Set type: genes associated with a phenotype

Genes (9):
cdc-14, cdk-8, cki-1, dpy-22, elac-2, lin-35, sop-3, vex-1, zen-4
